Meniere's disease
Homo sapiens, Alliance of Genome Resources disease annotations

A vestibular disease characterized by vertigo, low-pitched tinnitus and hearing loss.

Identifier: DOID:9849
Synonyms: auditory vertigo; auditory vertigos; Aural Vertigo; Meniere's Syndrome; Meniere disease; Menieres Disease
Parent terms: is a endolymphatic hydrops
Evidence codes: IAGP association of genotype and phenotype; IEP expression pattern

Associated genes (6):
- PTPN22 (protein tyrosine phosphatase non-receptor type 22): implicated, IAGP PMID:19780033
- HSPA1A (heat shock protein family A (Hsp70) member 1A): implicated, IAGP PMID:19241595
- HLA-B (major histocompatibility complex, class I, B): implicated, IAGP PMID:12542204
- MTHFR (methylenetetrahydrofolate reductase): implicated, IAGP PMID:23484733
- AQP4 (aquaporin 4): marker, IEP PMID:20461409 | implicated, IAGP PMID:21063116
- HLA-DRB1 (major histocompatibility complex, class II, DR beta 1): implicated, IAGP PMID:12542204
